cellular_component (part 2 of 2)
Candida parapsilosis CDC317, Gene Ontology annotations

A location, relative to cellular compartments and structures, occupied by a macromolecular machine. There are three types of cellular components described in the gene ontology: (1) the cellular anatomical entity where a gene product carries out a molecular function (e.g., plasma membrane, cytoskeleton) or membrane-enclosed compartments (e.g., mitochondrion); (2) virion components, where viral proteins act, and (3) the stable macromolecular complexes of which gene product are parts (e.g., the clathrin complex).

Identifier: GO:0005575
Synonyms: cell or subcellular entity; cellular component
Child terms with annotated genes: protein-containing complex (358); cellular anatomical structure (1384)
Aspect: cellular component
Further genes annotated only to more specific terms: 1444
Evidence codes: ND no data

Genes annotated directly: is active in, ND, continued:
CPAR2_805090, CPAR2_208870, LTE1, CPAR2_213090, FGR34, CPAR2_110230, CPAR2_209230, CPAR2_701480, PEP8, CPAR2_503080, nad5, CPAR2_102310, ELP3, RIM21, NAN1, CPAR2_304110, CPAR2_808430, CPAR2_702040, PPE1, SMP2, CPAR2_402080, tQ(CUG)1, CPAR2_403190, PSO2, CPAR2_209140,
CPAR2_301660, CPAR2_702600, CPAR2_503250, CPAR2_102150, CPAR2_300750, MRS7, CPAR2_303460, NDE1, SHM1, CPAR2_300450, CPAR2_302420, CPAR2_402370, PTC4, CPAR2_206680, OXR1, PNC1, CPAR2_804320, CPAR2_207590, CPAR2_603110, CPAR2_102010, CPAR2_104360, TFC4, CPAR2_200600, CPAR2_302020, CPAR2_808190,
RPP1B, CHS3, CPAR2_801720, SPE2, PEX8, CPAR2_205960, SHP1, BFR1, CPAR2_303610, CPAR2_700520, SPE1, tN(GUU)3, CPAR2_400170, CPAR2_500490, CPAR2_104700, CPAR2_302610, CPAR2_503620, CPAR2_808370, BMT4, CPAR2_302260, BMS1, BCR1, CAT8, ROT2, CPAR2_302400,
BEM2, TCP1, ARG83, MDR1B, URA2, ARO8, CPAR2_400095, GAL10, CPAR2_107830, CPAR2_402920, CPAR2_302810, CPAR2_501110, TIM54, CPAR2_203000, GLY1, CPAR2_300830, MNN23, CPAR2_208710, CPAR2_407030, GCD1, CPAR2_402940, CPAR2_806390, THR1, PNG2, PRM1,
CPAR2_110150, CPAR2_109800, CPAR2_106830, CPAR2_808260, CPAR2_500600, POM152, CPAR2_407430, TRY4, CPAR2_406850, PGA38, PGA14, CPAR2_110440, CPAR2_300410, CPAR2_209550, CPAR2_405710, CPAR2_402730, CPAR2_404080, CPAR2_208330, MVB12, REX2, HAM1, CPAR2_602630, VPH2, CPAR2_602100, CPAR2_104990,
CPAR2_805920, SRP40, CPAR2_205130, CPAR2_703490, CPAR2_703890, CHS8, CPAR2_207810, CPAR2_302760, CPAR2_406950, CPAR2_805720, tM(CAU)2, CPAR2_205050, CPAR2_402670, NAR1, CPAR2_500780, CPAR2_700440, ECM21, CPAR2_105040, CPAR2_101750, SPO72, THR4, KSR1, ORF6, CPAR2_203430, RAD1,
CPAR2_502320, CPAR2_209580, CPAR2_101470, CPAR2_602000, COX19, KRE30, CPAR2_102980, HEX1, CPAR2_106050, CPAR2_808750, BPH1, FUR1, LCB4, CPAR2_404720, CPAR2_205070, CLN3, CPAR2_107320, HLJ1, CPAR2_800990, CPAR2_502470, CPAR2_802560, CPAR2_102510, CPAR2_300980, CPAR2_209030, CPAR2_110240,
DAP2, CPAR2_801010, CPAR2_204400, CPAR2_103270, PEX7, CPAR2_100670, tD(GUC)4, CPAR2_801750, CPAR2_407020, CPAR2_106210, RAD57, CPAR2_209600, CPAR2_804240, CPAR2_303250, CPAR2_700950, THI6, SRB8, CPAR2_204470, SCT1, RPP0, CHS1, HRQ2, CPAR2_212820, BDF1, CPAR2_702850,
OCA6, CPAR2_807370, CTA8, CPAR2_601320, CPAR2_301140, SOD2, BUD22, WHI3, BRO1, ZCF38, CPAR2_102480, YHB1, CPAR2_213270, CPAR2_104680, RTT101, DRS1, CSK1, MED3, CPAR2_704070, CPAR2_209270, CPAR2_106840, CPAR2_804010, COX5, BET4, CPAR2_602135,
DBR1, CPAR2_401080, CPAR2_206450, CPAR2_301250, MON2, CPAR2_401270, CPAR2_202120, 25S rRNA, CPAR2_211240, SEC3, CPAR2_601230, TRA1, CPAR2_106880, CPAR2_202840, CPAR2_800170, CPAR2_800230, CPAR2_701880, CPAR2_208630, ZPR1, CPAR2_300340, RGT1, MMS21, CPAR2_303130, CPAR2_603620, CPAR2_808340,
UTP13, RPN7, ARG1, SHY1, CPAR2_206930, CPAR2_401390, CPAR2_801910, PTC2, CPAR2_302370, FGR32, SBP1, CPAR2_214140, CPAR2_104620, CPAR2_100420, CPAR2_104840, CPAR2_202620, CPAR2_406300, CPAR2_807220, CPAR2_209830, tK(CUU)2, ZCF31, CPAR2_208000, CPAR2_501240, MIG1, CPAR2_503390,
CPAR2_501780, DFG5, SCW4, HWP1, CPAR2_401510, DCR1, SPR1, CPAR2_100270, RFC3, CPAR2_100290, CPAR2_205630, MSU1, CPAR2_200910, PHO4, EMC9, CPAR2_210220, CPAR2_206830, CPAR2_700310, CPAR2_204900, CPAR2_206360, GAL4, CPAR2_207300, CPAR2_203880, CPAR2_703700, SFI1,
VPS21, FGR50, ARO80, RNR3, QCR8, MLP1, CPAR2_601720, CPAR2_213850, CPAR2_701110, CPAR2_601900, CPAR2_501310, CPAR2_801735, CPAR2_500860, IRR1, CPAR2_600010, CPAR2_703450, CPAR2_601190, CPAR2_405650, RLP24, RIM20, ERV25, LEU5, CPAR2_302000, CPAR2_803690, CPAR2_401220,
CPAR2_403390, RFC1, CPAR2_701520, CPAR2_500050, CPAR2_100910, HSX11, WOR1, CPAR2_102730, SFU1, CPAR2_104630, CPAR2_104135, CPAR2_302150, CPAR2_803290, CPAR2_500700, CPAR2_109960, CPAR2_406820, GDT1, LYS22, CPAR2_500890, CPAR2_212650, ARP9, NIT2, tM(CAU)6mt, HGH1, CPAR2_402210,
CPAR2_500010, CPAR2_207840, CPAR2_806330, CPAR2_202090, tE(UUC)1, CSP37, ALA1, CPAR2_205220, CPAR2_402270, MAK16, CPAR2_405460, CPAR2_701790, NCP1, CPAR2_201070, CPAR2_404380, CPAR2_211940, PTH2, RLI1, CAM1, CPAR2_500830, PZF1, OSM2, CPAR2_208500, CPAR2_103090, CPAR2_703370,
CPAR2_501100, CPAR2_800500, VPS4, CPAR2_802290, SLD5, ILS1, FET33, CPAR2_402020, tA(AGC)3, CYM1, CPAR2_209170, CPAR2_102020, CPAR2_301940, CPAR2_601970, CPAR2_704120, CPAR2_803940, CPAR2_407270, CPAR2_300640, CPAR2_204450, REG1, CPAR2_405980, CPAR2_103670, SPT23, MAC1, CPAR2_807540,
CPAR2_803490, TPO4, CPAR2_603100, SSU81, PCL2, CPAR2_205350, CPAR2_106310, CDC43, CPAR2_807000, CPAR2_601460, MSS116, CPAR2_407790, CPAR2_205800, CPAR2_407730, CPAR2_501690, CPAR2_602190, PPT1, CPAR2_500450, CPAR2_205560, DBP5, CPAR2_210300, CPAR2_200720, CPAR2_202180, RCT1, CPAR2_503240,
CPAR2_102820, CPAR2_207800, GOA1, CapafMr02, CPAR2_105440, CPAR2_212540, PRR2, OPT8, CPR3, RFC2, CPAR2_106470, tQ(UUG)4mt, KIP1, CPAR2_703910, CPAR2_213490, CPAR2_208200, tV(UAC)2mt, CPAR2_101450, CPAR2_407740, SKI3, CPAR2_201430, CPAR2_503380, SAM2, CPAR2_207920, GRP1,
SSK1, CPAR2_702080, CPAR2_503120, CPAR2_110130, CPAR2_109840, GIS2, ARD, HIT1, CPAR2_401550, CPAR2_403140, SWI1, MET3, HXK1, CPAR2_806000, ALT1, CPAR2_804810, CPAR2_405230, CPAR2_109545, CPAR2_700010, CPAR2_600740, CPAR2_107900, CPAR2_405080, CPAR2_804110, CPAR2_600880, CPAR2_704290,
CPAR2_104090, CPAR2_107570, DPM1, CPAR2_702130, MTG1, OFR1, CPAR2_303170, CPAR2_804620, CPAR2_600600, CPAR2_301490, CPAR2_402460, CPAR2_109190, WOR3, NRM1, VPS70, TRS20, CPAR2_206920, CPAR2_601110, CPAR2_405430, CPAR2_807900, CPAR2_400770, SOL3, CPAR2_206380, CTM1, TRS33,
NOP15, CPAR2_213430, QCR9, SYS1, CPAR2_500460, CPAR2_303880, IFE1, SMP3, CPAR2_210750, CPAR2_502370, CPAR2_203180, CPAR2_100790, CPAR2_205150, GLC3, PHO114, IMH3, CPAR2_108880, CPAR2_807470, CPAR2_108440, CPAR2_600030, CPAR2_401690, CPAR2_301690, IRE1, CYS4, LCB2,
ANB1, CPAR2_107990, CPAR2_801390, RBK1, CPAR2_804870, CPAR2_210910, CKA2, CPAR2_205040, ADK1, CPAR2_103150, ARP8, AIP2, CPAR2_407440, CPAR2_807750, RFC4, CPAR2_203380, CPAR2_801450, GSG1, CGR1, CPAR2_105030, CPAR2_212260, HAP2, CPAR2_100780, TAF60, CPAR2_100280,
CPAR2_100090, GYP1, CPAR2_806500, PDX3, CPAR2_807440, CPAR2_206500, CPAR2_110100, RCL1, RPC19, CPAR2_104110, FGR27, CPAR2_210240, CYS3, CPAR2_200870, AFL1, CPAR2_401860, PGA5, CPAR2_107450, CPAR2_300220, CPAR2_211330, CPAR2_102120, CPAR2_203390, CWC22, CPAR2_104880, CPAR2_212130,
DUR1,2, CPAR2_206720, CPAR2_204270, CPAR2_502570, ABG1, CPAR2_102490, CDC19, BLP1, DAG7, PRX1, CPAR2_106930, GCV3, CPAR2_212040, CPAR2_205080, MIH1, NOP1, MRPL27, MNL1, CPAR2_208700, CPAR2_102430, CPAR2_102090, CPAR2_204850, CPAR2_602890, TIM17, CPAR2_301380,
CPAR2_206580, CPAR2_601610, CPAR2_212330, CPAR2_602500, CPAR2_104270, CPAR2_702030, CPAR2_703900, CPAR2_104310, RFC5, MSI3, YTA6, AGM1, SRT1, CPAR2_700700, CPAR2_802540, CPAR2_703400, CPAR2_208020, CPAR2_207600, CPAR2_406550, STN1, CPAR2_102260, CPAR2_702380, CPAR2_300350, CPAR2_206960, MTLA2,
CPAR2_701970, CPAR2_800790, CPAR2_407260, CPAR2_702050, SPB4, CPAR2_102370, CPAR2_105850, CPAR2_213160, CPAR2_806660, CapafMp03.2, CPAR2_301610, CPAR2_213290, HGC1, CPAR2_601600, ARL1, COI1, PRB1, HMT1, CPAR2_603375, CPAR2_701460, CPAR2_207530, ALS7, CPAR2_407280, CPAR2_407870, CPAR2_800580,
TIF4631, CPAR2_302240, SOL1, ERG2, CPAR2_800130, CPAR2_600710, CPAR2_502060, SNF4, CPAR2_102760, CPAR2_108330, MRR2, CPAR2_803600, CPAR2_300690, CPAR2_301410, CPAR2_502220, CPAR2_806800, CPAR2_500120, CAT2, SYS3, YPT53, TUS1, CPAR2_100760, CPAR2_212730, CPAR2_211020, CPAR2_109810,
CPAR2_807910, CSI2, NAT5, CPAR2_106780, COX17, PKH3, CLB4, CPAR2_808760, CPAR2_214170, SGT2, CPAR2_212400, RIM9, EMP24, CPAR2_601360, CPAR2_108770, IDI1, AHP2, CPAR2_300320, TAC1, CPAR2_213910, ILV3, CPAR2_207480, CPAR2_602540, CPAR2_800290, CPAR2_105750,
LPD1, CPAR2_209540, CPAR2_500740, ARX1, TEA1, SUI3, CPAR2_806990, AYR1, KCH1, CPAR2_404430, CPAR2_201060, MDM34, CPAR2_100840, WSC2, CPAR2_603550, MRS4, CPAR2_209930, CPAR2_603050, FGR3, CPAR2_805490, CPAR2_400580, ZCF23, SEC23, HMI1, CPAR2_205680,
CPAR2_208220, CPAR2_806400, PRP22, DCK1, CPAR2_703380, CPAR2_400230, LPI9, CPAR2_808800, CPAR2_302450, MGE1, DRG1, CPAR2_402280, CPAR2_213060, VPS15, CPAR2_101590, CPAR2_500230, CPAR2_300950, SAS2, BZZ1, CPAR2_805150, CPAR2_602880, HCA4, CPAR2_204390, CPAR2_503370, CDC4,
SCH9, CPAR2_502600, CPAR2_303110, CPAR2_300890, CPAR2_300590, CPAR2_402970, KSP1, CPAR2_500480, CPAR2_100520, CPAR2_501450, PBP2, CPAR2_109460, MET14, CPAR2_406100, CPAR2_702900, CPAR2_807250, tL(UAG)1mt, OPI1, CPAR2_213320, NOG2, CPAR2_202760, ZNC1, CPAR2_213500, CPAR2_300720, CPAR2_206990,
CPAR2_210670, TRM9, tW(UCA)1mt, ZCF17, CPAR2_405150, CPAR2_701330, CPAR2_804550, DSL1, CPAR2_407570, CPAR2_213660, CPAR2_603160, CPAR2_802720, CPAR2_400670, CPAR2_204530, MHP1, CPAR2_212020, SKI8, CPAR2_207860, NPL4, MBF1, IDH2, CPAR2_105720, CRG1, GCN1, CPAR2_403420,
CPAR2_304180, ZCF8, SDS24, CPAR2_808050, CPAR2_109110, tC(GCA)2mt, CPAR2_303470, GDI1, CPAR2_210880, ZCF16, CPAR2_500900, CPAR2_601000, CPAR2_104890, GRF10, CPAR2_105350, CPAR2_402760, CPAR2_106370, PWP2, CPAR2_105370, CPAR2_212290, ZCF30, CPAR2_302280, CPAR2_502380, CPAR2_301100, FAD2,
CPAR2_402820, CPAR2_204140, SEC12, CPAR2_700610, CPAR2_501320, CPAR2_802020, CPAR2_804990, CPAR2_702340, CPAR2_807290, TFS1, CPAR2_400300, CPAR2_103990, CPAR2_301640, CPAR2_204970, CPAR2_700640, UBI4, CPAR2_101050, CPAR2_300580, CPAR2_109970, CPAR2_601580, CPAR2_404000, CPAR2_500330, FAV1, ERG13, CPAR2_300780,
NAM2, CPAR2_202730, ARO4, AGA1, CPAR2_407460, RPD3, CPAR2_301510, CPAR2_205190, CPAR2_603660, CPAR2_802250, CPAR2_106350, CPAR2_202860, CPAR2_807520, CPAR2_801060, NUP60, CPAR2_601760, PCD1, CPAR2_700350, ZCF21, PEA2, CPAR2_106860, CPAR2_808740, CPAR2_210850, CTN3, CPAR2_106950,
RAD59, nad3, DOT5, CPAR2_207180, ADR1, RPT6, CPAR2_103390, CPAR2_208110, CPAR2_202390, TAF145, RAX1, CPAR2_703180, YKE2, RIA1, CPAR2_106430, CPAR2_807990, DUS4, CPAR2_211540, CPAR2_101410, CPAR2_803570, RAD53, CPAR2_501570, CPAR2_100550, CPAR2_100040, CPAR2_303340,
MET16, CPAR2_302850, CPAR2_110480, CPAR2_107980, ZWF1, LPG20, ERP5, GPM2, CPAR2_807780, CPAR2_405090, CPAR2_600290, DUG3, CPAR2_806880, LIP2, CPAR2_212680, CPAR2_200460, SLN1, CPH1, CPAR2_701250, CPAR2_802700, CPAR2_601470, CPAR2_800710, RAD14, CPAR2_704370, RPB8,
CPAR2_208640, CPAR2_500140, HCH1, CPAR2_206290, CPAR2_203550, LIG1, YPT52, CPAR2_502410, RPA190, CPAR2_204810, AKL1, CPAR2_107300, SMC5, CPAR2_401130, CPAR2_500420, CPAR2_803800, SEC20, CPAR2_802450, CPAR2_207540, CPAR2_300900, CPAR2_205270, ABP1, BTS1, CPAR2_204060, PAM18,
CPAR2_704280, CPAR2_108700, CPAR2_803740, CTN1, CPAR2_704050, AVT4, PCT1, CPAR2_201890, CPAR2_801870, DOT6, CPAR2_402570, TIM50, FAA21, CPAR2_600440, VID27, CPAR2_204280, PEX11, CPAR2_502280, CPAR2_210160, CPAR2_103920, ADH, CCP1, SEC7, LEU3, SUR7,
tG(GCC)4, CPAR2_105120, ABC1, CPAR2_302740, CPAR2_406700, RBF1, CPAR2_802960, MAE1, CPAR2_701940, CPAR2_212170, CPAR2_207460, CPAR2_106300, PGA13, SWC4, OSH3, MTR10, CPAR2_206250, CPAR2_402440, CEX1, CPAR2_804410, LYS5, CPAR2_602900, GYP2, CPAR2_302680, CPAR2_300150,
CPAR2_203190, ECM1, MAS2, tI(AAU)1, YOX1, HNT2, tH(GUG)3mt, CPAR2_801670, PGA46, WRS1, MBP1, CPAR2_403870, CPAR2_801770, CPAR2_404350, CPAR2_201200, CPAR2_206980, CPAR2_303230, CPAR2_100980, CPAR2_301620, CPAR2_102060, tA(AGC)1, CPAR2_504220, CPAR2_801650, SEC9, CPAR2_701980,
CPAR2_800140, CPAR2_800450, CPAR2_808910, MIS12, CPAR2_806520, ERG25, CPAR2_203070, CPAR2_105240, CPAR2_406120, PGA42, CCT5, EPL1, CPAR2_207120, CPAR2_701360, PIM1, CPAR2_807390, EIF4E, CPAR2_212430, CPAR2_601700, CPAR2_202380, CPAR2_210030, PTH1, CPAR2_407540, CPAR2_807950, CPAR2_102380,
TIP41, IDP1, CPAR2_206010, CPAR2_100250, CPAR2_104650, CPAR2_200160, CPAR2_803450, CPAR2_701240, CPAR2_102900, CPAR2_601130, CPAR2_105740, IST2, CPAR2_803970, CPAR2_303630, CPAR2_807160, ADE6, tG(UCC)3mt, CPAR2_405320, YAH1, CPAR2_101600, CPAR2_201400, tK(CUU)3, CPAR2_202100, ORF5, CPAR2_107250,
tH(GUG)2, PSF1, CPAR2_603590, OPI3, CPAR2_802060, FGR41, CPAR2_207190, CPAR2_301840, RXT3, CPAR2_500840, ADAEC, UBA2, CPAR2_105090, DBP8, CPAR2_209890, CPAR2_404910, NPR2, CPAR2_603650, PAN3, CPAR2_404160, CPAR2_800250, CPAR2_202110, CPAR2_803960, CPAR2_804650, CPAR2_503970,
CPAR2_102170, CPAR2_701310, CPAR2_406790, CPAR2_300520, ZCF10, CPAR2_702980, CPAR2_802050, CPAR2_400090, SHA3, MIS11, CPAR2_201740, GYP7, TIM8, CPAR2_808400, CPAR2_103350, CPAR2_801780, GCS1, CPAR2_702610, CPAR2_204290, COX8, CPAR2_201050, CPAR2_701950, CPAR2_702310, CPAR2_200570, NUC2,
CPAR2_402900, TEC1, QCR2, CPAR2_400050, CPAR2_500670, CPAR2_212920, CPAR2_406650, GPI8, CPAR2_302910, ALD6, CPAR2_103490, CPAR2_206760, CPAR2_700740, ASN1, UPC2, CPAR2_301190, SHE9, CPAR2_209200, COX6, CPAR2_208340, CPAR2_405350, CPAR2_600970, CPAR2_108390, CPAR2_703690, GYP8,
GDB1, MDJ1, CPAR2_602240, CPAR2_407110, MES1, CPAR2_702480, CPAR2_809020, CPAR2_211680, CPAR2_207790, CPAR2_600780, CPAR2_404070, CPAR2_602710, GLO3, CPAR2_803110, TOM1, GCD11, URA6, NIP7, CPAR2_204920, CPAR2_502500, CPAR2_600170, TCO89, AAH1, CPAR2_400080, CPAR2_105000,
CPAR2_601200, CPAR2_213100, CPAR2_213550, CPAR2_101770, TAF19, CPAR2_801890, CPAR2_406905, CPAR2_805760, CPAR2_107730, CPAR2_805860, CPAR2_103440, CPAR2_805060, CPAR2_204550, YNK1, CPAR2_212925, CPAR2_602080, CPAR2_101830, CPAR2_205710, CPAR2_212800, CPAR2_205590, SDH1, CPAR2_802030, CPAR2_209010, GUP1, CPAR2_213900,
tD(GUC)6mt, tF(GAA)2, CPAR2_805230, CPAR2_807120, CPAR2_210930, PGA23, CPAR2_807010, CPAR2_300440, YPT7, CPAR2_407080, CPAR2_401885, CPAR2_401870, BNR1, CPAR2_801400, MET28, CPAR2_801510, CPAR2_801140, CPAR2_503810, CPAR2_213470, CPAR2_205930, HEM13, EFB1, CPAR2_205980, CPAR2_109640, CPAR2_210570,
CPAR2_401940, CPAR2_401920, SPC2, TES15, CPAR2_301240, CPAR2_301220, CPAR2_102070, KAR4, CPAR2_103470, CPAR2_206100, MRR1, BLM3, RAS2, PLB3, CPAR2_800280, CPR-C2, tL(CAA)1, CPAR2_302750, PGA43, tR(UCU)1, CPAR2_109330, CPAR2_405220, CPAR2_100940, NUP188, CPAR2_402150,
BUD2, NDH51, CPAR2_300730, CPAR2_103600, ERB1, CPAR2_303400, CPAR2_406430, CPAR2_107000, CPAR2_109010, CPAR2_602180, CPAR2_503280, CPAR2_402690, MODF, NOP10, UBA1, CPAR2_500270, THG1, KIP4, CPAR2_212510, CPAR2_701800, CPAR2_302770, CPAR2_207130, CPAR2_404650, CPAR2_801150, CPAR2_403450,
CPAR2_208910, CPAR2_210970, CPAR2_300080, CPAR2_101800, CPAR2_704190, RIT1, CPAR2_302080, CPAR2_804050, SFT1, CPAR2_405780, CPAR2_303800, CPAR2_302290, CPAR2_110300, CPAR2_803910, CPAR2_206140, CPAR2_802850, EXO84, AFG1, TFA1, CPAR2_201660, CPAR2_303960, CPAR2_206570, CPAR2_503100, ULP2, HOC1,
HOM2, RPR2, MNN26, VAN1, VPS52, KNS1, CPAR2_808300, PRS5, CPAR2_802740, tY(GUA)1, CPAR2_107840, CPAR2_302130, CPAR2_502070, HUT1, CPAR2_208370, CPAR2_807490, CPAR2_107210, CPAR2_301750, CPAR2_603670, CPAR2_702530, FAR1, CPAR2_104540, CPAR2_108490, GDE1, CDC23,
CPAR2_401090, STE50, PTR3, MUQ1, CPAR2_110060, CET1, CPAR2_207070, CPAR2_201910, SAM35, APE3, IFG3, CPAR2_213870, PHA2, CPAR2_110430, CPAR2_400990, MCA1, CPAR2_101460, GST3, CPAR2_301920, CPAR2_108750, CPAR2_213210, JEM1, IML2, YTH1, CPAR2_603230,
UGT51C1, RPB11, CPAR2_404510, SBA1, CPAR2_806890, CPAR2_210040, CPAR2_600990, CPAR2_204820, CPAR2_211980, CPAR2_106530, PRI2, CPAR2_502110, ERG26, SEN15, CPAR2_806270, CYB2, CPAR2_301320, CPAR2_102680, CPAR2_213890, CPAR2_804160, CPAR2_401720, ARF3, CPAR2_402340, CPAR2_102590, CPAR2_701120,
CPAR2_702430, CPAR2_102130, TIF3, CPAR2_300860, CPAR2_208580, CPAR2_301290, CPAR2_600590, XYL2, CPAR2_602070, CPAR2_702910, CPAR2_205140, CPAR2_404050, CEF3, CPAR2_300650, PRP3, CPAR2_207560, PCL1, tL(AAG)1, CPAR2_406670, CPAR2_100960, CPAR2_400010, TGL99, CPAR2_100600, RPM2, ZCF29,
CPAR2_207950, APA2, CPAR2_405695, CPAR2_300360, CPAR2_210210, CPAR2_805520, HEM15, PPG1, CPAR2_600940, CPAR2_501290, CPAR2_401760, CPAR2_103250, CPAR2_804570, CPAR2_100070, YVH1, CPAR2_100330, CDG1, CPAR2_200220, CPAR2_101740, DBP7, CPAR2_107080, CPAR2_207240, FGR12, MSN5, EFG1,
URA4, PGA26, ACP12, CPAR2_700970, WSC1, MOH1, CPAR2_808780, tG(UCC)1, CPAR2_400960, CPAR2_804500, CPAR2_602800, CPAR2_800410, RBT7, CPAR2_601090, CPAR2_404140, CPAR2_801690, RAM2, FAB1, GPX3, NEP1, CPAR2_202160, RDH54, CPAR2_209130, CPAR2_805410, SES1,
CPAR2_406070, CPAR2_301550, CPAR2_200670, CPAR2_404840, SRB9, ADA2, MEU1, CPAR2_204170, UCF1, PIL1, CPAR2_701530, SUC1, RAM1, OAC1, CPAR2_106990, CPAR2_800120, CPAR2_202990, CPAR2_212300, CPAR2_701630, tI(UAU)1, BUD16, STT4, CPAR2_206820, BUD14, CPAR2_405250,
DBP3, HMS1, ATP14, PPT2, NBN1, CPAR2_202490, CPAR2_805550, UBA4, CPAR2_806540, CPAR2_301630, ATF1, CPAR2_209210, LTP1, DOS2, tC(GCA)1, HFL2, CPAR2_202640, CPAR2_403850, CPAR2_109930, CPAR2_300740, CTA3, GUS1, PTC8, ATP20, CPAR2_107790,
CPAR2_501740, CPAR2_212090, MDH1-1, CPAR2_103400, PEX17, CPAR2_600360, TRP2, PWP1, ECM4, CPAR2_600610, CPAR2_404030, CPAR2_600820, CPAR2_301090, CGT1, CPAR2_602680, FHL1, CPAR2_502270, VAC8, CPAR2_801130, CPAR2_202590, CPAR2_101920, FCR3, KAR9, ERG27, RIX7,
CPAR2_212780, PPZ1, CPAR2_807930, CPAR2_802730, DOA4, CPAR2_703210, CPAR2_403090, YFH1, CPAR2_404110, CPAR2_213740, SNF7, SNT1, HCR1, ADE12, CPAR2_302100, CPAR2_107880, CPAR2_102100, CPAR2_801655, CPAR2_502400, CPAR2_302190, CPAR2_406910, PHO113, CPAR2_212790, CPAR2_601890, CPAR2_603000,
CPAR2_202360, CPAR2_211670, CPAR2_701320, CPAR2_303900, SNG4, CPAR2_701840, SAR1, COX9, SRR1, CPAR2_205450, CPAR2_105360, CPAR2_205390, CPAR2_106450, CHS2, CPAR2_202190, CPAR2_800340, CAR2, CPAR2_300850, TOM70, CPAR2_800030, CPAR2_202470, CPAR2_205000, GWT1, ENP1, SWE1,
tI(AAU)2, CPAR2_303810, MUB1, CPAR2_701670, ARO7, tL(UAA)2, RTG1, FCR1, ACS1, SGD1, SDH12, CPAR2_207360, KTI12, CPAR2_101200, CPAR2_500580, PIN3, CPAR2_803870, CPAR2_700710, KRS1, CPAR2_203620, CPAR2_103070, CPAR2_213180, VAS1, tD(GUC)3, NMD5,
CPAR2_202220, SWD2, GCN20, CPAR2_107580, CPAR2_802410, PIN4, CPAR2_808250, CPAR2_702760, CPAR2_406230, IRA2, CPAR2_106910, CPAR2_213190, CPAR2_106740, CPAR2_800920, CPAR2_403160, CPAR2_808170, CPAR2_301160, CPAR2_805070, PDC2, CPAR2_601270, CPAR2_104940, CPAR2_403950, HEM14, ECM39, QDR3,
ATC1, CPAR2_106280, SPT5, CPAR2_406280, CPAR2_213610, DAK2, WOR2, CPAR2_401540, CTA26, CPAR2_406610, AUR1, CPAR2_401480, CPAR2_603610, TPS3, CPAR2_700120, CPAR2_108520, CPAR2_107950, CPAR2_103210, CPAR2_212380, CPAR2_405620, CPAR2_205530, CPAR2_703770, ARC35, CPAR2_500770, CPAR2_303850,
DFG10, CPAR2_400880, CPAR2_600950, CPAR2_213000, PGA45, CPAR2_301030, DUN1, CPAR2_501800, BFA1, NOC4, CPAR2_808180, SEC72, CPAR2_806770, CAG1, SPA2, CPAR2_210130, CapafMp06.1, FAT1, CPAR2_302570, CPAR2_102230, CPAR2_802820, ATP3, TYS1, CPAR2_208450, VMA22,
CPAR2_203450, CPAR2_402590, CPAR2_503850, INO1, CDC34, CPAR2_600640, SNM1, CPAR2_211790, CPAR2_103590, CPAR2_302640, RFX2, CPAR2_701410, CPAR2_108630, tD(GUC)2, tD(GUC)5, MIT1, CPAR2_203710, VID21, CPAR2_301710, RCA1, CPAR2_401170, CPAR2_211130, tS(GCU)2mt, IST1, MCT1,
GDH2, CPAR2_103840, CPAR2_603410, CPAR2_704360, CPAR2_802950, CPAR2_101030, POS5, CPAR2_400330, RIB3, CPAR2_802440, CPAR2_200200, NIP100, AFP99, tV(UAC)1, CPAR2_403910, tE(CUC)1, RPT4, ABP140, CPAR2_404520, TAF14, CPAR2_703080, CPAR2_109700, CPAR2_213510, EHD3, CPAR2_209650,
CPAR2_101360, tS(AGA)2, tK(UUU)3, CPAR2_600810, CPAR2_803090, CPAR2_407980, NUO2, CPAR2_601510, CPAR2_806930, CPAR2_106015, CPAR2_100950, CPAR2_210010, GRR1, tF(GAA)1, PCK1, CPAR2_504010, PMM1, CPAR2_210520, CPAR2_602030, CPAR2_109910, CPAR2_702930, DDI1, USO6, CPAR2_801610, PEX6,
CPAR2_500610, ERV46, CPAR2_803280, CPAR2_808630, CPAR2_401610, CPAR2_804260, CPAR2_202460, CPAR2_302200, CPAR2_302900, EFT2, CPAR2_701660, CPAR2_405520, GAL1, CPAR2_701900, RTF1, MIM1, CPAR2_201000, CPAR2_103010, CPAR2_802280, ADE13, WBP1, CPAR2_407630, CPAR2_206180, CPAR2_404850, CEK1,
CPAR2_502710, CPAR2_105680, MCR1, CPAR2_407220, CPAR2_104180, RBP1, CPAR2_204600, CPAR2_502050, CPAR2_400460, CCT2, VPS20, HEM1, CPAR2_503460, tS(UGA)3mt, CPAR2_200620, CPAR2_201440, ICL1, MSW1, CPAR2_302470, tQ(UUG)3, CPAR2_211410, CPAR2_204310, CPAR2_806620, CPAR2_802530, AGO1,
STF2, CPAR2_603290, CPAR2_304250, PEX5, YPS7, CPAR2_300550, CPAR2_209710, CPAR2_106070, NPL6, CPAR2_201130, CPAR2_804770, PRK1, CDC7, CPAR2_804440, DBP2, LYS21, CPAR2_400130, CPAR2_805800, PDR16, CPAR2_801700, CPAR2_400290, RRP15, CPAR2_600320, CPAR2_501250, CPAR2_209370,
GFA1, UTP20, SGO1, ILV6, MXR1, MDG1, TOM22, SWD1, ZCF27, CPAR2_400160, CPAR2_602460, ALG1, PUT3, MCU1, CPAR2_502260, CPAR2_402560, CPAR2_300480, CPAR2_107120, CPAR2_400240, CPAR2_401260, CST5, CPAR2_703320, CPAR2_702490, CPAR2_501120, CPAR2_601420,
NHP6A, SKI2, GAR1, CPAR2_807180, CPAR2_105380, CPAR2_401900, YMC2, TRM12, CPAR2_107370, SNF1, RPN5, CPAR2_800240, CPAR2_703110, CPAR2_803300, BGL22, TSM1, CPAR2_405060, CPAR2_206210, SIK1, CPAR2_802890, STI1, HYU1, CPAR2_104770, CPAR2_407320, CPAR2_807740,
CPAR2_504130, CPAR2_105390, CPAR2_208660, CPAR2_406860, HIS3, RBR3, CPAR2_303320, MRP8, URK1, tK(UUU)4mt, TOM20, CPAR2_808240, CPAR2_802900, CPAR2_203080, CHA1, PAM16, DFR1, CPA1, CPAR2_802690, CPAR2_214050, SDC1, CPAR2_203410, CPAR2_402430, CPAR2_407670, CPAR2_601160,
CPAR2_300660, CPAR2_100730, CPAR2_808510, PAN1, CPAR2_103660, CPAR2_210620, CPAR2_603640, AAF1, CPAR2_212150, CPAR2_205030, CPAR2_208120, CPAR2_500370, MED5, CPAR2_105770, CPAR2_703960, CPAR2_212070, CPAR2_106720, CPAR2_405110, TRP1, CPAR2_704040, MAS1, HTS1, CPAR2_207250, CPAR2_302330, CPAR2_203920,
CPAR2_107660, CPAR2_501190, CPAR2_502090, tP(AGG)1, CPAR2_402170, PDK2, CPAR2_204090, CPAR2_107770, CPAR2_109090, CPAR2_401330, FGR39, CPAR2_702180, CIC1, CPAR2_208510, TSR2, CPAR2_211380, END3, CPAR2_501760, CPAR2_304150, BNA4, tP(UGG)3, CPAR2_304000, CPAR2_212280, CPAR2_502640, CPAR2_807170,
MPS1, tK(UUU)2, CKB2, CPAR2_100690, CPAR2_807650, CPAR2_212110, LTV1, MSB1, CPAR2_212450, CPAR2_404290, TAZ1, CPAR2_206300, CPAR2_203260, CPAR2_303030, NCB2, CPAR2_110350, MFALPHA, RCH1, CPAR2_503070, CPAR2_603500, CPAR2_202830, CPAR2_212590, CPAR2_502760, NCE4, HSM3,
KRE62, CPAR2_105620, CPAR2_807080, PHO88, TYR1, CPAR2_602060, CPAR2_213390, PEP7, CPAR2_208360, CPAR2_407560, CPAR2_702820, CFL5, CPAR2_209690, CPAR2_806140, PTK2, TTR1, TCC1, CPAR2_205875, CDC60, CPAR2_500320, CPAR2_202430, CPAR2_209700, RPN4, IFU5, PGA33,
ARA1, SEC18, CPAR2_106480, RPC40, SUI2, tY(GUA)2, CPAR2_600920, PPR1, TPK1, CPAR2_402580, CPAR2_302170, CPAR2_304260, CPAR2_404870, GCD7, CPAR2_303210, CPAR2_402770, CPAR2_108510, CPAR2_208570, YPT72, CPAR2_104980, WSC4, CPAR2_702620, CPAR2_805740, CPAR2_601670, CPAR2_804960,
ECM38, AVT1, CPAR2_104120, CPAR2_209470, CPAR2_404700, YVC1, CPAR2_107150, tR(ACG)2, CPAR2_702200, CPAR2_203370, CPAR2_202920, CPAR2_401500, PDE1, CPAR2_808000, CPAR2_109430, 5.8S-rRNA, tS(UGA)2, HRT2, CPAR2_500070, CPAR2_108470, MTG2, CPAR2_404950, RME1, HPA2, HYM1,
CPAR2_208300, tE(UUC)3, ADE1, INP51, CPAR2_403810, SDH2, DIT1, ENT3, CPAR2_808150, CPAR2_105730, CPAR2_212940, CPAR2_808210, CHS5, PGA6, CPAR2_103040, CPAR2_804000, CPAR2_205540, ECM42, CPAR2_103980, TIF11, CPAR2_406010, CPAR2_105460, CPAR2_502550, CPAR2_808070, CPAR2_403100,
CPAR2_303150, CPAR2_801040, GPI7, CPAR2_210730, COG4, CPAR2_108120, CPAR2_700470, CPAR2_108640, CPAR2_210120, CPAR2_805160, RPB7, DOT4, SDA1, STP1, DPM3, CWT1, MNN15, ISN1, CPAR2_401410, CPAR2_205570, CPAR2_808730, CPAR2_601690, CPAR2_210710, CPAR2_600510, CPAR2_806250,
CPAR2_105900, PTC5, CPAR2_109140, CPAR2_108810, CPAR2_209970, CYT1, FMP27, UTP8, CPAR2_801990, CPAR2_702350, CPAR2_802160, ARO2, CPAR2_603280, CPAR2_103650, UAP1, CPAR2_303830, CPAR2_701590, CPAR2_807810, EXM2, CPAR2_102960, CPAR2_102450, AGC1, CPAR2_208100, CPAR2_108540, CPAR2_301010,
CPAR2_108980, CPAR2_804840, CPAR2_211140, RPT5, CPAR2_704270, CPAR2_103730, CPAR2_804920, CPAR2_301460, CPAR2_500390, TIP120, CPAR2_601730, CPAR2_803850, CPAR2_600210, ISU1, CPAR2_209680, CPAR2_602020, CPAR2_201020, SMM1, SNO1, CPAR2_503310, CPAR2_502970, BUD5, CPAR2_703550, CPAR2_209950, CPAR2_703310,
FOL1, CPAR2_102600, CPAR2_213050, CPAR2_100850, CPAR2_804470, CPAR2_406470, RPC11, CPAR2_203560, CPAR2_700430, ERV1, CPAR2_500680, CPAR2_407620, MSO1, CPAR2_502250, CPAR2_404740, CPAR2_806630, MET8, TIM23, CPAR2_603470, CPAR2_405040, AHP1, CPAR2_206030, INT1, CPAR2_213800, CPAR2_802110,
CPAR2_403000, CPAR2_703230, CPAR2_405550, NIF3, CPAR2_700180, CPAR2_502190, CPAR2_806210, CPAR2_804210, CPAR2_701180, RPA12, ALG6, ALG9, CPAR2_303070, CDC21, CPAR2_104930, UTP4, CPAR2_805250, CPAR2_302520, CPAR2_302460, CPAR2_501040, CPAR2_205240, BUD23, UTP22, CPAR2_104060, CPAR2_300420,
tP(UGG)4mt, MET4, CPAR2_208610, CPAR2_502880, CPAR2_805620, CPAR2_501620, CPAR2_806290, SCP1, CPAR2_600840, CPAR2_602410, BNI4, 5S-rRNA, CPAR2_107420, CPAR2_201240, CPAR2_300060, CPAR2_205180, GCN3, CPAR2_600570, MSN4, CPAR2_807340, CPAR2_407470, CPAR2_301930, RPL24A, CRH12, SAM37,
CPAR2_211460, tM(CAU)4, CPAR2_404420, CSR1, CPAR2_503150, ATP2, URA7, CPAR2_804940, CPAR2_205260, CPAR2_801320, CPAR2_803610, tT(UGU)1, ILV1, VPS51, CPAR2_101630, CPAR2_808330, FBP1, CPAR2_405160, CPAR2_806420, CPAR2_804420, FGR47, GCR3, CPAR2_407330, NAB3, CPAR2_405730,
CPAR2_300540, CPAR2_602140, CPAR2_202630, CPAR2_109240, CPAR2_700890, SFH5
